GO term: L-histidine catabolic process
Species: Homo sapiens
Database: Gene Ontology annotations
Description: The chemical reactions and pathways resulting in the breakdown of L-histidine.
Identifier: GO:0006548
Synonyms: histidine breakdown; histidine catabolism; histidine degradation
Parent terms: is a amino acid catabolic process; is a aromatic amino acid catabolic process; is a imidazole-containing compound catabolic process; is a proteinogenic amino acid catabolic process
Aspect: biological process
Evidence codes: IBA biological aspect of ancestor; IDA direct assay; IEA electronic annotation; IMP mutant phenotype; TAS traceable author statement

Genes annotated directly (7):
- HDC (histidine decarboxylase): involved in, IDA PMID:22767596; IBA
- HNMT (histamine N-methyltransferase): involved in, TAS
- HAL (histidine ammonia-lyase): involved in, TAS; IEA; IBA
- CARNS1 (carnosine synthase 1): involved in, TAS
- UROC1 (urocanate hydratase 1): involved in, IMP PMID:19304569; IBA
- AMDHD1 (amidohydrolase domain containing 1): involved in, TAS; IEA; IBA
- CARNMT1 (carnosine N-methyltransferase 1): involved in, TAS
